# nucleosome assembly

Organism: Homo sapiens
Source: Harmonizome dataset GO Biological Process Annotations 2023
Set type: biological process
Association: gene-biological process associations from curated gene annotations
Measurement: association by literature curation

The aggregation, arrangement and bonding together of a nucleosome, the beadlike structural units of eukaryotic chromatin composed of histones and DNA. (Gene Ontology, GO_0006334)

Genes (55):
ANP32B, ASF1A, ASF1B, ATRX, BAZ1A, BRD2, CABIN1, CHAF1A, CHAF1B, CHRAC1, DAXX, DNAJC9, GRWD1, H2AB1, H2AB3, H2AX, H2BC1, H2BC11, H2BC13, H2BC14, H2BC15, H2BC17, H2BC21, H2BC3, H2BC8,
H2BC9, H3-3A, H3-4, H3C1, H3C14, H4C7, H4C9, HAT1, HIRA, HMGB2, KAT6B, MACROH2A1, NAA60, NAP1L1, NAP1L2, NAP1L3, NAP1L4, NASP, NPM1, PADI4, POLE3, RBBP4, RSF1, SART3, SMARCA5,
SOX9, SPTY2D1, SSRP1, SUPT16H, UBN1

Link: http://amigo.geneontology.org/amigo/term/GO_0006334
